Organism: Homo sapiens
Source: Enrichr library Reactome Pathways 2024
Set type: genes taking part in a curated pathway
Resource: https://reactome.org/download-data

Genes (9):
HBEGF, PLCG1, EREG, TGFA, EPGN, EGFR, EGF, AREG, BTC

Gene list: EGFR Interacts With Phospholipase C-gamma
